Organism: Homo sapiens
Source: Harmonizome dataset PFOCR Pathway Figure Associations 2024
Set type: pathway
Association: protein-pathway associations extracted from figures in published literature
Measurement: association by literature curation

Genes (7):
- CPT1A (carnitine palmitoyltransferase 1A)
- FAS (Fas cell surface death receptor)
- FOXO1 (forkhead box O1)
- NRF1 (nuclear respiratory factor 1)
- SIRT1 (sirtuin 1)
- SIRT3 (sirtuin 3)
- TFAM (transcription factor A, mitochondrial)

Set: PMC11174690__F5
SIRT signaling pathway by active ingredients in goji berries (Pathway Figure Optical Character Recognition, )
Study: PMC11174690
Link: https://pfocr.wikipathways.org/figures/PMC11174690__F5.html
